Organism: Xenopus tropicalis
Source: Alliance of Genome Resources disease annotations
Evidence codes: IEA electronic annotation

Associated genes (6):
- msx1 (msh homeobox 1): implicated via orthology, IEA based on MSX1 (Hsa)
- mmp9.2 (matrix metallopeptidase 9 gene 2): implicated via orthology, IEA based on MMP9 (Hsa)
- gli3 (GLI family zinc finger 3): implicated via orthology, IEA based on GLI3 (Hsa)
- mmp13l (matrix metallopeptidase 13 (collagenase 3) like): implicated via orthology, IEA based on MMP13 (Hsa)
- polr3gl (polymerase (RNA) III (DNA directed) polypeptide G (32kD)-like): implicated via orthology, IEA based on POLR3GL (Hsa)
- dkk1 (dickkopf WNT signaling pathway inhibitor 1): implicated via orthology, IEA based on DKK1 (Hsa)

Further genes annotated to more specific terms (14):
shh, kdf1, pitx2, polr3a, wnt10a, edar, lef1, antxr1, traf6, eda, edaradd, ikbkg, nfkbia, hmgn2

Disease: anodontia
A tooth disease that is characterized by complete absence of permanent teeth.
Identifier: DOID:13714
Synonyms: complete absence of teeth; developmental absence of tooth; selective tooth agenesis with or without orofacial cleft; total anodontia of permanent and deciduous teeth
Parent terms: is a tooth agenesis
Child terms with annotated genes: hypomyelinating leukodystrophy 7 (1); Axenfeld-Rieger syndrome type 1 (2); solitary median maxillary central incisor (1); Schopf-Schulz-Passarge syndrome (1); GAPO syndrome (1); hypohidrotic ectodermal dysplasia (8); tooth and nail syndrome (1)
